# interleukin-23 receptor complex

Organism: Rattus norvegicus
Source: Gene Ontology annotations
Aspect: cellular component
Evidence codes: IBA biological aspect of ancestor; IEA electronic annotation; ISO sequence orthology

A protein complex that binds interleukin-23 and that consists of, at a minimum, a dimeric interleukin and its two receptor subunits as well as optional additional kinase subunits.

Genes annotated directly (4):
- Il12b (interleukin 12B): part of, ISO
- Il12rb1 (interleukin 12 receptor subunit beta 1): part of, IEA; ISO
- Il23a (interleukin 23 subunit alpha): part of, ISO
- Il23r (interleukin 23 receptor): part of, IBA; ISO

Identifier: GO:0072536
Synonyms: IL-23 receptor complex
Parent terms: is a plasma membrane signaling receptor complex
